Organism: Mus musculus
Source: Gene Ontology annotations
Aspect: biological process
Evidence codes: IEA electronic annotation; ISO sequence orthology

Genes annotated directly (4):
- Hsd3b6 (hydroxy-delta-5-steroid dehydrogenase, 3 beta- and steroid delta-isomerase 6): involved in, ISO
- Hsd3b3 (hydroxy-delta-5-steroid dehydrogenase, 3 beta- and steroid delta-isomerase 3): involved in, ISO
- Hsd3b2 (hydroxy-delta-5-steroid dehydrogenase, 3 beta- and steroid delta-isomerase 2): involved in, ISO
- B2m (beta-2 microglobulin): involved in, IEA; ISO

Further genes annotated to more specific terms (5):
- Atp7a (ATPase, copper transporting, alpha polypeptide)
- Hamp (hepcidin antimicrobial peptide)
- Hamp2 (hepcidin antimicrobial peptide 2)
- Iscu (iron-sulfur cluster assembly enzyme)
- Nos1 (nitric oxide synthase 1, neuronal)

GO term: negative regulation of iron ion transport
Any process that stops, prevents, or reduces the frequency, rate or extent of the directed movement of iron ions into, out of or within a cell, or between cells, by means of some agent such as a transporter or pore.
Identifier: GO:0034757
Synonyms: down regulation of iron ion transport; down-regulation of iron ion transport; downregulation of iron ion transport; negative regulation of iron transport
Parent terms: is a regulation of iron ion transport; is a negative regulation of monoatomic ion transport
Regulates: negatively regulates iron ion transport
Child terms with annotated genes: negative regulation of iron ion transmembrane transport (5)
